Compound: PD084838
Species: Homo sapiens
Database: Probes & Drugs

Targets (4):
- CYP2C19 (cytochrome P450 family 2 subfamily C member 19): biochemical pActivity 5.72
- CYP2C9 (cytochrome P450 family 2 subfamily C member 9): biochemical pActivity 5.58
- CYP3A4 (cytochrome P450 family 3 subfamily A member 4): biochemical pActivity 5.64
- PLK4 (polo like kinase 4): biochemical pActivity 8.85
